Organism: Mus musculus
Source: TransmiR v3, ChIP-seq

Level 1: binding at a predicted promoter (6):
- mmu-mir-101c
- mmu-mir-126a
- mmu-mir-5119
- mmu-mir-6236
- mmu-mir-6920
- mmu-mir-7036a

Level 2: binding at a promoter supported by high-throughput data (12):
mmu-mir-1907, mmu-mir-33, mmu-mir-5098, mmu-mir-6516, mmu-mir-6897, mmu-mir-6899, mmu-mir-6930, mmu-mir-7002, mmu-mir-7030, mmu-mir-7077, mmu-mir-7078, mmu-mir-7674

Transcription factor: Mre11a (MRE11A homolog A, double strand break repair nuclease)
